Compound: Tolvaptan
Species: Homo sapiens
Database: DSigDB
Evidence: approved drug, PubChem bioassay activity

Targets (2):
- AR (androgen receptor): Potency 23.9145 uM; Ratio Potency (uM) 23.9145 uM
- AVPR2 (arginine vasopressin receptor 2)
